axonemal central apparatus
Canis lupus familiaris, Gene Ontology annotations

Part of the 9+2 axoneme, that occurs in most motile cilia, consisting of the pair of two single central microtubules and their associated structures which include the central pair projections, the central pair bridges linking the two tubules, and the central pair caps which are attached to the distal or plus ends of the microtubules.

Identifier: GO:1990716
Parent terms: is a cellular anatomical structure; part of axoneme
Child terms with annotated genes: axonemal central pair (1); axonemal central pair projection (1)
Aspect: cellular component
Evidence codes: IBA biological aspect of ancestor; IEA electronic annotation

Genes annotated directly (4):
- CFAP65 (cilia and flagella associated protein 65): located in, IEA
- HYDIN (HYDIN axonemal central pair apparatus protein): located in, IEA
- SPAG16 (sperm associated antigen 16): is active in, IBA | located in, IEA
- SPAG17 (sperm associated antigen 17): is active in, IBA | located in, IEA

Further genes annotated to more specific terms (1):
- CCDC13 (coiled-coil domain containing 13)
